PMC7449761-pone.0238202.s009.xlsx-MI Vs NI-Appendix S2A Differentially Expressed Genes DEGs By Experimental Immune Group MI Relative To NI All Including Non-Unique Genes MITF
Homo sapiens, Enrichr library Rummagene transcription factors

Study: PMC7449761
Set type: gene sets mined from supplementary tables of open-access papers
Resource: https://rummagene.com/

Genes (16):
- ABHD8 (abhydrolase domain containing 8)
- ATP11A (ATPase phospholipid transporting 11A)
- CA1 (carbonic anhydrase 1)
- CDO1 (cysteine dioxygenase type 1)
- HMOX1 (heme oxygenase 1)
- HPRT1 (hypoxanthine phosphoribosyltransferase 1)
- KARS1 (lysyl-tRNA synthetase 1)
- LMO2 (LIM domain only 2)
- RAMAC (RNA guanine-7 methyltransferase activating subunit)
- RAMACL (RNA guanine-7 methyltransferase activating subunit like)
- RNF125 (ring finger protein 125)
- SRI (sorcin)
- ST6GALNAC4 (ST6 N-acetylgalactosaminide alpha-2,6-sialyltransferase 4)
- TEX26 (testis expressed 26)
- TMEM135 (transmembrane protein 135)
- XAF1 (XIAP associated factor 1)
